Organism: Gallus gallus
Source: Gene Ontology annotations
Aspect: molecular function
Evidence codes: IBA biological aspect of ancestor; IEA electronic annotation

Genes annotated directly (2):
- XPC: enables, IBA; IEA
- RAD23B (RAD23 homolog B, nucleotide excision repair protein): enables, IEA

Further genes annotated to more specific terms (17):
DMC1, SGF29, PMS2, XRCC3, MSH3, MSH6, A0A8V0XL70, RAD51B, ERCC6, MSH2, RAD51D, MLH1, RAD51C, XRCC2, A0A8V0XKC1, RAD51, PMS1

GO term: DNA damage sensor activity
A molecule that recognises toxic DNA structures, for example, double-strand breaks or collapsed replication forks, and initiates a signaling response.
Identifier: GO:0140612
Synonyms: DNA damage sensing activity
Parent terms: is a molecular sensor activity
Child terms with annotated genes: ATP-dependent DNA damage sensor activity (17)
